TMEM70 (Homo sapiens): relations recorded in curated interaction databases

TMEM70 interacts with ABCB7 (BioGRID) [PMID 32877691]; ACAA2 (BioGRID) [PMID 33961781]; ACAD9 (BioGRID) [PMID 32877691]; ACADVL (BioGRID) [PMID 32877691]; ACAT1 (BioGRID) [PMID 32877691]; ACOT1 (BioGRID) [PMID 32877691]; ACOT2 (BioGRID) [PMID 32877691]; ACSF3 (IntAct/BioGRID) [PMID 28514442, 33961781]; ACSS1 (IntAct/BioGRID) [PMID 28514442, 33961781]; ACTBL2 (IntAct/BioGRID) [PMID 28514442, 33961781]; AFG3L2 (BioGRID) [PMID 32877691]; AGPAT2 (BioGRID) [PMID 33961781]; AK4 (BioGRID) [PMID 32877691]; ATAD3A (BioGRID) [PMID 32877691]; ATP2A3 (BioGRID) [PMID 33961781]; ATP5F1B (BioGRID) [PMID 32877691]; ATP5F1D (BioGRID) [PMID 32877691]; ATP5IF1 (BioGRID) [PMID 32877691]; ATP5MG (BioGRID) [PMID 32877691]; ATP5PB (BioGRID) [PMID 32877691]; ATP5PD (BioGRID) [PMID 32877691]; ATP5PF (BioGRID) [PMID 32877691]; ATP5PO (BioGRID) [PMID 32877691]; ATPAF1 (BioGRID) [PMID 32877691]; BDKRB2 (IntAct/BioGRID) [PMID 28298427].
TMEM70 interacts with C15orf48 (BioGRID) [PMID 27499296]; CARS2 (BioGRID) [PMID 32877691]; CFTR (IntAct) [PMID 26618866]; CHCHD3 (BioGRID) [PMID 32877691]; CHDH (IntAct/BioGRID) [PMID 28514442, 33961781]; COA3 (IntAct/BioGRID) [PMID 23260140, 32877691]; COQ6 (IntAct/BioGRID) [PMID 28514442, 33961781]; COQ9 (BioGRID) [PMID 27499296]; COX4I1 (BioGRID) [PMID 32877691]; COX5A (BioGRID) [PMID 32877691]; COX5B (BioGRID) [PMID 32877691]; COX6C (BioGRID) [PMID 32877691]; CPS1 (IntAct/BioGRID) [PMID 28514442, 33961781]; CPT2 (IntAct/BioGRID) [PMID 28514442]; CS (BioGRID) [PMID 32877691]; DAP3 (BioGRID) [PMID 32877691]; DHRS4 (IntAct/BioGRID) [PMID 28514442, 33961781]; DLST (BioGRID) [PMID 32877691]; DUSP21 (BioGRID) [PMID 27432908]; DUSP22 (BioGRID) [PMID 27432908]; DUSP23 (BioGRID) [PMID 27432908]; ECHS1 (BioGRID) [PMID 32877691]; ECSIT (IntAct/BioGRID) [PMID 24344204, 32877691]; ETFA (BioGRID) [PMID 32877691]; ETFB (BioGRID) [PMID 32877691].
TMEM70 interacts with F2RL1 (BioGRID) [PMID 33961781]; FAM162A (BioGRID) [PMID 32877691]; FDXR (IntAct/BioGRID) [PMID 28514442, 33961781]; FECH (BioGRID) [PMID 32877691]; FFAR1 (BioGRID) [PMID 33961781]; FZR1 (BioGRID) [PMID 33306668]; GADD45GIP1 (BioGRID) [PMID 32877691]; GATB (BioGRID) [PMID 32877691]; GLS (BioGRID) [PMID 32877691]; GLUD1 (BioGRID) [PMID 32877691]; GP5 (BioGRID) [PMID 33961781]; HINT2 (BioGRID) [PMID 32877691]; HLA-B (BioGRID) [PMID 33961781]; HSD17B10 (BioGRID) [PMID 32877691]; HSDL2 (BioGRID) [PMID 32877691]; HSPD1 (IntAct/BioGRID) [PMID 28514442, 33961781]; IARS2 (IntAct/BioGRID) [PMID 28514442, 32877691]; IBA57 (BioGRID) [PMID 32877691]; IMMT (BioGRID) [PMID 32877691]; IMPDH1 (BioGRID) [PMID 33961781]; KCNK3 (IntAct) [PMID 36012204]; KGD4 (BioGRID) [PMID 32877691]; LETM1 (BioGRID) [PMID 32877691]; LPAR3 (IntAct/BioGRID) [PMID 32296183]; LRPPRC (BioGRID) [PMID 32877691].
TMEM70 interacts with MAEA (IntAct/BioGRID) [PMID 28514442, 33961781]; MCCC1 (IntAct/BioGRID) [PMID 28514442, 33961781]; MDH2 (BioGRID) [PMID 32877691]; MIPEP (IntAct/BioGRID) [PMID 28514442, 33961781]; MMAB (BioGRID) [PMID 32877691]; MRPL1 (BioGRID) [PMID 32877691]; MRPL12 (BioGRID) [PMID 32877691]; MRPL13 (BioGRID) [PMID 32877691]; MRPL15 (BioGRID) [PMID 32877691]; MRPL17 (BioGRID) [PMID 32877691]; MRPL19 (BioGRID) [PMID 32877691]; MRPL2 (BioGRID) [PMID 32877691]; MRPL20 (BioGRID) [PMID 32877691]; MRPL21 (BioGRID) [PMID 32877691]; MRPL22 (BioGRID) [PMID 32877691]; MRPL23 (BioGRID) [PMID 32877691]; MRPL24 (BioGRID) [PMID 32877691]; MRPL27 (BioGRID) [PMID 32877691]; MRPL28 (BioGRID) [PMID 32877691]; MRPL3 (BioGRID) [PMID 32877691]; MRPL37 (BioGRID) [PMID 32877691]; MRPL38 (BioGRID) [PMID 32877691]; MRPL39 (BioGRID) [PMID 32877691]; MRPL4 (BioGRID) [PMID 32877691]; MRPL40 (BioGRID) [PMID 32877691].
TMEM70 interacts with MRPL41 (BioGRID) [PMID 32877691]; MRPL42 (BioGRID) [PMID 32877691]; MRPL43 (BioGRID) [PMID 32877691]; MRPL44 (BioGRID) [PMID 32877691]; MRPL45 (BioGRID) [PMID 32877691]; MRPL46 (BioGRID) [PMID 32877691]; MRPL49 (BioGRID) [PMID 32877691]; MRPL50 (BioGRID) [PMID 32877691]; MRPL52 (BioGRID) [PMID 32877691]; MRPL58 (BioGRID) [PMID 32877691]; MRPL9 (BioGRID) [PMID 32877691]; MRPS10 (BioGRID) [PMID 32877691]; MRPS14 (BioGRID) [PMID 32877691]; MRPS16 (BioGRID) [PMID 32877691]; MRPS17 (BioGRID) [PMID 32877691]; MRPS18A (BioGRID) [PMID 32877691]; MRPS18B (BioGRID) [PMID 32877691]; MRPS18C (BioGRID) [PMID 32877691]; MRPS2 (BioGRID) [PMID 32877691]; MRPS22 (BioGRID) [PMID 32877691]; MRPS23 (BioGRID) [PMID 32877691]; MRPS24 (BioGRID) [PMID 32877691]; MRPS25 (BioGRID) [PMID 32877691]; MRPS26 (BioGRID) [PMID 32877691]; MRPS27 (BioGRID) [PMID 32877691].
TMEM70 interacts with MRPS28 (BioGRID) [PMID 32877691]; MRPS30 (BioGRID) [PMID 32877691]; MRPS31 (BioGRID) [PMID 32877691]; MRPS33 (BioGRID) [PMID 32877691]; MRPS34 (BioGRID) [PMID 32877691]; MRPS35 (BioGRID) [PMID 32877691]; MRPS5 (BioGRID) [PMID 32877691]; MRPS6 (BioGRID) [PMID 32877691]; MRPS7 (BioGRID) [PMID 32877691]; MRPS9 (BioGRID) [PMID 32877691]; MRS2 (BioGRID) [PMID 32877691]; MT-CO2 (BioGRID) [PMID 32877691]; MT-ND1 (BioGRID) [PMID 32877691]; MTHFD2 (BioGRID) [PMID 32877691]; MTIF2 (IntAct/BioGRID) [PMID 28514442, 33961781]; MTNAP1 (BioGRID) [PMID 32877691]; NARS2 (IntAct/BioGRID) [PMID 28514442, 33961781]; NDUFA12 (BioGRID) [PMID 32877691]; NDUFA2 (BioGRID) [PMID 32877691]; NDUFA4 (BioGRID) [PMID 27499296]; NDUFA5 (BioGRID) [PMID 32877691]; NDUFA6 (BioGRID) [PMID 32877691]; NDUFA7 (BioGRID) [PMID 32877691]; NDUFA9 (BioGRID) [PMID 32877691]; NDUFAF1 (BioGRID) [PMID 32877691].
TMEM70 interacts with NDUFAF2 (BioGRID) [PMID 32877691]; NDUFAF3 (BioGRID) [PMID 32877691]; NDUFAF4 (BioGRID) [PMID 32877691]; NDUFB10 (BioGRID) [PMID 32877691]; NDUFB8 (BioGRID) [PMID 32877691]; NDUFS1 (BioGRID) [PMID 32877691]; NDUFS2 (BioGRID) [PMID 32877691]; NDUFS3 (BioGRID) [PMID 32877691]; NDUFS4 (BioGRID) [PMID 32877691]; NDUFS5 (IntAct/BioGRID) [PMID 24344204]; NDUFS6 (BioGRID) [PMID 32877691]; NDUFS7 (BioGRID) [PMID 32877691]; NDUFS8 (BioGRID) [PMID 32877691]; NDUFV1 (BioGRID) [PMID 32877691]; NDUFV2 (BioGRID) [PMID 32877691]; NDUFV3 (BioGRID) [PMID 32877691]; NFS1 (BioGRID) [PMID 32877691]; NIPSNAP1 (BioGRID) [PMID 32877691]; NME4 (BioGRID) [PMID 32877691]; NNT (BioGRID) [PMID 32877691]; OGDH (BioGRID) [PMID 32877691]; OXA1L (BioGRID) [PMID 32877691]; PAM16 (BioGRID) [PMID 32877691]; PCNA (IntAct) [PMID 26030842]; PDE12 (BioGRID) [PMID 32877691].
TMEM70 interacts with PHB1 (BioGRID) [PMID 32877691]; PHB2 (BioGRID) [PMID 32877691]; PHC2 (IntAct/HPRD) [PMID 16169070]; PILRB (BioGRID) [PMID 33961781]; PLEKHA4 (BioGRID) [PMID 31091453]; PNPLA8 (BioGRID) [PMID 32877691]; POLG (BioGRID) [PMID 33961781]; PPIF (BioGRID) [PMID 32877691]; PTCD3 (BioGRID) [PMID 32877691]; PTPMT1 (BioGRID) [PMID 32877691]; PYCR2 (BioGRID) [PMID 32877691]; RAB2A (IntAct/BioGRID) [PMID 32296183]; RAF1 (BioGRID) [PMID 16364241]; RPN2 (BioGRID) [PMID 36168628]; RPS20 (IntAct) [PMID 27184079]; RTN1 (IntAct/BioGRID) [PMID 28514442, 33961781]; RTN3 (BioGRID) [PMID 33961781]; RTN4 (BioGRID) [PMID 26186194, 33961781]; RTN4IP1 (BioGRID) [PMID 32877691]; SCO1 (BioGRID) [PMID 32877691]; SDHA (BioGRID) [PMID 32877691]; SDHB (BioGRID) [PMID 32877691]; SHMT2 (BioGRID) [PMID 32877691]; SLC1A1 (BioGRID) [PMID 33961781]; SLC25A4 (BioGRID) [PMID 32877691].
TMEM70 interacts with SLC25A5 (BioGRID) [PMID 32877691]; SLC25A6 (BioGRID) [PMID 32877691]; SLC2A1 (BioGRID) [PMID 33961781]; SLC30A9 (BioGRID) [PMID 32877691]; SLIRP (BioGRID) [PMID 32877691]; STOML2 (BioGRID) [PMID 32877691]; SUCLA2 (BioGRID) [PMID 32877691]; SYT6 (BioGRID) [PMID 33961781]; TACO1 (BioGRID) [PMID 32877691]; THEM4 (BioGRID) [PMID 32877691]; TIMM44 (BioGRID) [PMID 32877691]; TMPRSS11A (BioGRID) [PMID 33961781]; TNFSF18 (BioGRID) [PMID 33961781]; TOP3A (IntAct/BioGRID) [PMID 28514442, 33961781]; TRMT10C (BioGRID) [PMID 32877691]; TRMT5 (BioGRID) [PMID 32877691]; TSPAN15 (BioGRID) [PMID 33961781]; UQCRB (BioGRID) [PMID 32877691]; UQCRFS1 (BioGRID) [PMID 33961781]; VIPR1 (BioGRID) [PMID 33961781]; VWA8 (BioGRID) [PMID 32877691]; YME1L1 (BioGRID) [PMID 32877691]; ZDHHC12 (BioGRID) [PMID 33961781]; ZMYND19 (IntAct/BioGRID) [PMID 28514442, 33961781].